Organism: Mus musculus
Source: Enrichr library ENCODE TF ChIP-seq 2015
Set type: target genes near binding peaks of a transcription factor in ChIP experiments
Resource: http://genome.ucsc.edu/ENCODE/downloads.html

Genes (2000):
Csrp2, Gadd45b, Tmtc3, Atp6v0c-ps2, Eef1akmt1, Ctnna1, Smyd3, Adap2, Mlxip, S100a11, Ezh2, Setd4, G3bp1, Atp6v1a, Tmem209, Emc3, Kdm3a, Frmd8, Ube2a, Stn1, Ldaf1, Dcakd, Arf6, Tcf15, Cdk10,
Tmem11, Ptpn3, Rps23rg1, Commd2, Atp5mj, Bnip3l, Gins3, Exoc3, Haus6, Ppp2r5e, Vps37c, Akr1b1, Mybl2, Pikfyve, Nfxl1, Stt3b, Mis12, 2610005L07Rik, Matcap1, Rnf34, Zfp61, Bap1, Nol9, Slc27a4, Nr2c2ap,
Aldh3a2, 2310057M21Rik, Gk5, Slc1a4, 1110019D14Rik, Zfp652os, Pank2, Bcat2, Sanbr, Nherf1, Lsm14b, Ppp1r12c, Lgr4, Ppp6r1, Aplp2, Cachd1, Cnn3, Epha2, Ikbkg, Chek2, Ccdc86, Slc38a7, Mrpl32, Mcu, Nanog,
4930429F24Rik, Cdh3, Clk4, Tbc1d20, Mrps30, Acer2, Zfp251, Mrps6, Pvr, Leo1, Wdr70, Acbd4, Fancd2, Zfp850, Fbxw17, Plekha8, Zfp710, Slc25a17, Fgf4, Ccdc73, Hif1an, Fam204a, Pias4, Tfe3, Spag7,
Ccdc66, Ldhb, Rbpj, Polr1has, Dsg2, Mtr, Kif22, Rad51ap1, Tubgcp2, Ofd1, Senp3, Adat1, Ubqln2, Tmem79, Dnajb9, Pdcd2, Slc9a1, Uck2, Nrtn, Zcrb1, Paip2, Zfp322a, Pfdn2, Etv5, Cep57,
Gm15772, Tigd3, Atp2a2, Rfc4, Rsl1d1, Cdip1, Senp5, Tbc1d22b, H3c2, Pard6b, 1700007L15Rik, Gpr108, Iqcc, Sertad1, Mrnip, Kat2a, Prxl2c, Ppil2, Idnk, Pimreg, Stat2, Gbx2, Tcf7l2, 1600020E01Rik, Trmt1l,
Tsn, Tamalin, 9130401M01Rik, 6820431F20Rik, Uggt1, Naxe, Mettl22, Hykk, Mettl16, Phgdh, Bbs4, Wac, Tfam, Man1a2, Srprb, Dnajc28, Zfp78, Rasl11b, Letm2, Ddx52, Prcc, Aifm1, Rxrb, Chmp4c, Lig4,
Gucd1, Mterf3, Slc49a4, Myh9, Med17, Itpr1, Wdr91, Marchf7, Polr2g, St14, Zfp873, Zfp267, Ccdc9, Fip1l1, Prpf40a, Tbc1d8, Nopchap1, Troap, Brd1, Mterf2, Elp1, Zfp976, Mrm3, Nme4, H2ac7,
Whamm, Abcc1, Myl12b, Tmem106b, Minpp1, Mrps24, Upf3b, Npc1, Ska2, Cabyr, Dcaf5, Cox18, Nipal3, Gspt2, Smug1, Ifrd1, Ccdc90b, Rpl18a, Spc25, Snhg17, Orai1, Kpna1, Zkscan14, Tbl3, Stk24,
Tmem185b, Ppp1r3c, Utf1, Mcmbp, Rbfa, Usp12, Psmd4, Hddc3, Nemf, Smim30, Tomm70a, Zmat1, Cenpu, Mta2, Rce1, Zfp324, Zfp326, Hspa1b, Tnks2, B4galt4, Nudt3, Espl1, Bola3, Pkp2, E2f7,
Nubpl, Fbxl6, Bet1, BC029722, Gldc, Slc30a1, Mettl28, Dcaf11, Cox16, Gm17769, Tmem177, Tspan13, Snrpb2, Mrps18a, Haus2, Fbxo25, Letm1, Ubap2l, Sephs2, Akr7a5, 4930473A02Rik, Cs, Cited2, Dcaf1, Rab11a,
Vps13b, Fan1, Slc71a2, Yars2, Timm29, Pomgnt2, Rsrp1, AU015836, Trmt10b, Tle1, Zfand4, 4930549G23Rik, Actr3b, Idh3b, Tm7sf2, Rpl14, Pmaip1, Noc3l, Baz1a, Ccnl1, Efcab11, Mea1, Map2k7, D030056L22Rik, Clns1a,
Siva1, Mfap1a, Rbm15b, Mmadhc, Fkbp3, Trim25, Mrpl21, AI316807, Msi2, Eid2, Nek4, 1700001G17Rik, Armc1, Atl3, Gnpda2, Ttc13, Pelo, Pskh1, Actn2, Polr3gl, Zdhhc6, Mrps10, Kcnj2, Apbb3, Bst2,
Mospd1, Ash2l, Nsrp1, Tmem127, Acbd3, 4933433G15Rik, Ift46, Phospho2, Fmnl3, Tmem223, Agpat2, Insl6, Klf5, Faap100, Mllt11, Ubn2, Cd9, Hsp90ab1, Gm14164, Snai3, Dcun1d1, Chd2, Cdk1, Spin4, AU022252,
Kctd13, Cenpa, Nploc4, Ppie, Sdhaf1, Bcl7a, Btbd7, H3c4, Snhg15, Rgs9bp, Lrch3, Taf7, Rala, H3f3b, Kif5b, Fbxl2, Mkrn3, Cby1, Ing2, Hdhd2, Pdrg1, Nkiras2, Nup58, Rad50, Dis3,
Nop58, Psmb6, Timm8b, Irf3, Rc3h2, Tab1, Crcp, Noazfp, Atp1b2, S1pr2, Rnaseh2a, Tpcn2, Kif11, B4galt7, Ncan, H2bc9, Ppme1, Pitrm1, Tex30, Sqstm1, Hus1, Tk2, Slc1a5, Rpl10, Wasf2,
Nsd1, Prr15l, Msn, Cdh1, Kansl2, Tomm34, Wsb1, Pnpt1, Rps20, Dock6, H2-K2, Casp3, 9430083A17Rik, Gatad1, Snrnp48, Ift74, Ddit3, Cnot11, Dnajc8, Amd2, Hdgfl2, Mcat, Metap1, Znrd2, Plcg2,
Prss41, Tmem37, Api5, Itpr3, Pxn, Adnp2, Rabl6, Dexi, Kif5c, Klhl11, Bbx, Vcpip1, Mrps14, Ints6l, Ubb, Ubr3, Farsa, Atp6v1h, Mrpl30, Usp15, Gm4890, Zfp182, Fbxo28, Jcad, Stam2,
Dhdds, Ccdc107, Prxl2b, Rnf31, Snapc5, Map2k6, Polh, Rab21, Hnrnph3, Sf1, Rnf10, Spart, Map7d1, Trim45, Gapdh, Jun, Tada2a, Por, Hmgxb3, Rgs2, Smg8, Mrs2, Rhob, Hpf1, 2410006H16Rik,
Adar, Prps2, Sir2l1, Tmem87b, Snhg10, Rbpms, Nit2, Gpatch2l, Atxn10, Mrpl13, Stard3nl, Sugct, Gadd45gip1, Plk2, Vps4b, Cdca4, Toe1, Smg1, Eif2b3, Fignl1, Cox17, Ssrp1, Armcx5, Arfgef2, Zfp133-ps,
Dnph1, Snhg6, Rfwd3, Tead1, Zfp688, Morf4l2, Hid1, Me2, Nktr, Chchd1, Cep63, Ahsa1, Elf1, Slc43a1, Rps27, Emc6, Mrps35, Manbal, Rtel1, Gm7367, Pus3, L3hypdh, Ndufb8, Pcf11, Cfap298,
Zc3hc1, Fabp3, Ncapg, Tesk1, Dvl2, Rpl7l1, Amotl2, Rnf135, Zfp217, H2-Q4, Gal3st3, Brpf1, Ddi2, Armc10, Slc30a5, Kif16b, Rbm25, Sox2, Uck1, Sesn2, Hyal1, 4930447C04Rik, Gtsf1l, 9530068E07Rik, Sox15,
Tmem220, Rtcb, Rint1, Sec61a2, Dand5, Ccn1, Mob2, Rassf3, Ccdc43, Xrcc2, Echs1, Fam43a, Sod1, Mrpl15, Rps6, Lars1, Palb2, Zfp871, Coxfa4, Atp23, Rev3l, Mad1l1, Eef1e1, Adprs, Helq,
Vars2, Hnrnpa1, Fzd7, Tmed4, Mycn, Selenos, Wnk1, Dhdh, Nfatc2ip, Sec22c, Prrg1, Eif4g1, Xrcc3, Fmc1, Fads2, Nek1, Mark3, Cst3, Bpnt2, Msh2, Tamm41, Mrpl3, Ssna1, Ndufc1, Rbak,
Rps10, Tmed1, Pygb, Clpx, Dctn3, Gm4013, Sem1, Kbtbd6, Ppcs, Wrn, Rhou, Gstp1, Ogt, Rnf181, Nutf2, Gm14379, Gpt2, Ntaq1, Hspa4, Simc1, Nmd3, Synj2bp, Mir718, Thoc1, Tmem184a,
Fadd, Spcs2, Tars3, Tvp23b, Stx2, Frmd6, Dus1l, 9430038I01Rik, Gorab, Cox6b1, Fktn, Pcyt2, Ccne1, Gm15850, Sdhaf4, AW549877, Tmem208, Rpl12, Ppif, Zwint, Pym1, Tubb4b, Slc41a1, Ccdc85b, Slc2a8,
Zfp54, Mnat1, Psmb2, Gstcd, Zfp1008, Thumpd2, Mad2l2, Zc3h15, Ctsl, Kank2, Ctnnd1, Zbed5-ps, Tipin, Suz12, Cpd, Ska3, 2310034G01Rik, Vamp1, Khnyn, Rras2, Taf15, 1300002E11Rik, Pcmtd2, Kmt5c, Pdcl3,
Nmrk1, Rnf25, Dolk, Med25, Rps6ka5, Tut1, Ccdc117, Igfbp3, Bambi, Dnajc11, Klf16, Zfp575, Top2a, Vps25, Jade1, Cklf, Zc3h8, Cacna1b, Coa8, Imp3, Tcf12, Rnd1, Otub1, Plk4, Brat1,
Cpt2, Fbxo38, Ndufs2, AA474331, Cebpg, Septin11, Rpusd3, Lage3, Rabif, Tmem41b, Armh4, Tspyl3, Zfp444, Ern1, Zfp62, Polrmt, BC016423, Mphosph10, Smg9, Klhl20, Creb3l2, BC037034, Atp11c, Miga1, Trappc6b,
Etohd2, Bdp1, Eci1, 1110038B12Rik, Mir5122, Rnd3, Rxylt1, Gm5643, Brca2, Psmb7, Dnajb6, Atox1, Eif2s1, Ephb3, Ttc7, Cdc25c, Slc23a2, Ttc1, Fscn1, Khdrbs3, Ddb1, Etfb, Klhl21, Mcm7, Zfp146,
Mrpl35, Cited4, Cdc16, Hax1, Irak1, Slc25a5, L1td1, Zfp397, Polg2, B2m, Egln3, Acad10, Pard3, Fkbp4, Sptlc2, Pex11a, Zswim3, Slc33a2, Xpo6, Gemin6, Eno1b, Dgke, Hcfc1r1, Prmt7, Atp6v0c,
Hdac2, Mcts1, Oma1, Dgkz, Paqr3, Ppid, Atad3a, Gm6644, Dnaaf4, Pdia6, Sgms1os1, Spag9, Extl3, Dph1, Prr14l, Errfi1, N4bp3, Prelid1, Senp8, Glg1, Sdc1, Psmb4, Ankhd1, Tasp1, Rpl27a,
Tma7, Atg12, 1810055G02Rik, Cdc25a, Usp39, Lin52, Lyrm9, Zkscan6, Ercc6, Mtmr2, Igsf8, Mga, Akap9, Sos1, Tubb2b, Cebpzos, H3c1, Zfp511, Ndufb10, Tor1b, Ddx55, Nipsnap1, Sdc4, Notch2, 3110045C21Rik,
Cdca5, Swi5, Nup188, Glod4, Zswim6, Nbeal2, R3hdm4, Esyt2, Adipor2, Pprc1, Klhl29, Nsl1, Mtcl1, Pspc1, Fastkd5, Fn1, Abt1, Lrwd1, Ngly1, Tpd52l2, Pdpn, Baiap2, Gprasp3, Trit1, Nup54,
Zdhhc20, Sap18, Mrpl9, Paqr8, Ppa1, Pak2, Ints8, Zfyve1, Cep72, 2610318N02Rik, Il4i1b, 1700001G11Rik, Tmem41a, Zfyve16, Donson, Tmem39b, Mettl21a, Ddx51, H3c13, Esyt1, Csrnp2, Foxn4, Git2, Fzd5, Snrnp27,
Eprs1, Gphr, Tmem179b, Rab22a, Oip5os1, Ccdc15, Cpm, Tle3, Amer1, Ier3, Map2k3, Bbs12, Capns1, Ttc5, Cfap96, Hdhd5, Myl6, Fkbp5, Tapt1, Cyp4f16, Gdpgp1, Mrpl12, Mrps12, 4933421O10Rik, Mdh2,
STXBP3A, Polr2k, Zfp263, Dpm1, Khdrbs1, Immp1l, Rapgef6, Hdac11, Sec11a, Hmbs, Caap1, Lancl1, Zfp11, Gadd45a, Maea, Stk17b, Katnbl1, Smap2, Ddit4, Snrpc, Shld2, Ipo13, Cops9, Actr5, Ttpal,
Snhg20, Ackr3, BC055324, Dnajc14, Tfcp2l1, Telo2, BC051226, Srp19, Spata6, Tmem214, Mto1, Uqcrb, Necab3, Blm, Polr2h, Cpap, Tjp1, Pi4k2b, A930015D03Rik, Synpo2, Klf9, Adh5, Opn3, Itm2a, Fance,
Peli1, Ppp4r3a, Trap1, Ndufs7, 2510002D24Rik, Ylpm1, Exosc9, Castor1, Gm12669, Ndufaf1, 4930471M09Rik, Napa, Srp14, Elf3, AU041133, Cep83os, Plin3, Sergef, Etnk1, Mrps34, Llgl2, Ddt, Trib3, Notch1, Uba6,
Necap1, Prkar1a, Rpl7, Hnrnpd, Zfp958, Dusp1, Tmed3, Fra10ac1, Rnf168, Ubxn2b, Tubg1, Sh3glb1, Exoc2, Frs2, Eif3c, Slc38a4, Cenpw, Oaz1-ps, Tlcd1, Rpe, Zfp280d, Rap2c, Slain1, Ccng2, H2ac10,
Tubgcp4, Ssr2, Mtx2, Lrrc8a, Ewsr1, Mrps17, Rrp12, Pfas, Rps3a1, Sf3b6, Asb3, Rars1, Igsf3, Sigirr, Cenpt, Mms19, Gnb2, Sbk1, Irf2bp1, Pop1, Fastkd3, Cth, Nudt6, Ipo8, Sumf2,
Ppil1, Zfp36l2, Irak4, Ube2h, Rrp36, Adamts1, Drg1, Ndrg1, Kat8, Zfp746, Capza2, Rack1, Magoh, Tob1, Bltp3a, Lgals1, Shq1, Carf, Hnrnpu, Nrarp, Fam117a, Cdnf, Rpp25, Kdm1a, Hint2, Pim2,
Sucla2, Rpl35, Mylip, Agps, Srsf7, Zfp750, Psmg1, Gars1, Gm5464, Zmym1, Idh2, Arhgef17, Clstn3, Rictor, Rab5a, Resf1, Thop1, Eola1, Amd1, Tbca, Nrbp1, H2bc27, Ifitm2, Zfp770, Pus7,
Cdkn2b, Sub1, Slc16a10, Pkp4, Trub2, Nudt16l1, Rps18, Cad, Elp2, Nob1, D130017N08Rik, Per3, Gls, Tfb1m, Ttll1, Nln, Oxld1, Spryd4, Tmem139, Pex14, Faap24, Eif4h, Fbxo22, Grsf1, Kit,
Dennd1a, Dipk2a, Umps, Pcyox1l, Nhsl1, Mtmr12, Bag4, Snrpd3, Entrep3, Tprkb, Tec, Map3k2, Nupr2, E4f1, Itsn1, Akr1a1, Ilf2, Sec13, Smad4, Thoc2, Slc38a2, Rad18, Osgepl1, Nemp1, Nup62,
Mlec, 0610030E20Rik, Smtnl2, Dpyd, Anapc1, Col18a1, Phf5a, Hes1, Zfp248, Mrps7, Mib1, Cyp4f17, Spp1, Yeats4, Arl4d, Stard7, Zc3h14, Spsb1, Sowahc, Zfp42, Tspan14, Dxz4, Rpp25l, Rfc5, Gm10052,
Socs1, Syap1, Surf6, Psmc5, Ergic2, Idh3a, Asap2, Smo, Pde3b, Nptx2, Smim10l2a, Stx1a, Mapk8, Tpcn1, Zfp568, Rit1, Impdh2, Rps26, Snupn, Arl14epl, Trmt10c, Hadh, Smim15, Glrx3, Wdr33,
Rasd1, Slc5a3, Mcm3, Hsd17b10, Tgoln2, Zfp329, Exosc2, Acer3, Ccdc127, Tuba4a, Akap8, Mcph1, Bag5, Vps45, Fbxl21, Crls1, Hgh1, Alkbh1, Oxsr1, Sms, Mturn, Nup88, Atg4d, Mef2d, Rp2,
Nudt21, Zfp940, Trnp1, Calcoco2, Mcm3ap, Firre, Ctsz, Actg1, Klf10, Kif1b, Rad54b, Ube2c, Ankrd9, Terc, St13, Hspa5, Ubiad1, Atad2, 2010320M18Rik, Snap47, Ydjc, Cog6, Phf14, Cse1l, Taf6,
Prdx1, Haus3, Edc4, Ints5, Polr3b, Pwwp3b, Slc15a4, Insig1, Mab21l3, Dcaf6, Ptprg, Rplp1, Rnf121, Gtf2b, Nop16, 1110006O24Rik, Zfp426, Rnf122, Zfp932, Jpt1, Tbc1d32, Ddx56, Slc35a5, Dcps, Sgta,
Mapk1ip1, Ndufs6, 2210016L21Rik, Zfp964, Irs1, Rprd2, H2az1, Utp15, Gm2518, Rbm19, Ttc17, Ulk1, Lemd2, Srp68, Mettl5, Lzts3, Zfp36, Rpl28, Cnih4, Zfp763, Glul, Orc5, Nmt2, Alas1, Mir484,
Rnf225, Ier5l, Smad1, Afg3l2, Snapc3, Avpi1, EU599041, Zfr, Man2c1, Agtpbp1, Tspan15, Polr3h, Sin3b, Zscan26, Vmp1, Alad, Cdc6, 2900097C17RIK, Oaz1, Safb2, Gtf3c1, Sinhcaf, Rbmxl2, Tgfbrap1, Eif2s3x,
Gadd45g, Gdap2, Ccdc62, Retsat, Sigmar1, Wnt9a, Usp9x, Sack1d, Pkn2, Gnai2, Unc50, Hmox1, Zfp148, Trip10, Tnfrsf1b, Ttc14, Zyg11b, Zfand1, Dars2, Hibadh, Ostc, Nrip1, Polr3g, 2810002D19Rik, Tspyl2,
Sap18b, Pigv, Enc1, Klf2, Bms1, Nadsyn1, Txnrd3, Lrig1, Zfp599, 2610524H06Rik, Vps36, Sbf1, Cks1b, Hsp90b1, Zkscan3, Nsfl1c, Gm9895, F2rl1, Tgs1, Ncoa5, Jpt2, Lrrc8d, Endog, Mettl9, Ctsd,
Hsd17b12, Tmx4, Ankrd10, Ppp1r2, Haus1, Spr, Uap1l1, Cab39l, Txnl4a, Eif2s2, Fndc4, Vegfa, Sf3a3, Lactb2, Chfr, Lrrc57, Slc25a3, Etaa1, Atp5f1b, Diaph1, Gcsh, Ppp6c, Med14, Fam50a, Aars1,
Wdr44, Tm2d1, Gpr137, Mrpl14, Cttn, Adam17, Lsg1, Hikeshi, Osbpl11, Ttf2, Pdcd7, Nkapl, Nlk, Sra1, Rexo4, Itm2b, Mff, Ercc3, Zfp566, Zfand5, Ufl1, Cdc7, Cdyl2, Timm44, Pole4,
Pdlim7, Atp9b, Zc3h13, Arrdc3, Itm2c, Sirt1, Dmap1, Ell3, Unc5b, Tmem38b, Lman1, Mphosph6, Uba52, Tuba1a, Tmem256, Arl2bp, Ccdc71l, 6330418K02Rik, Brme1, Atp5mc3, Denr, Tmem170, Golga7, Grina, Raph1,
Garem1, Cmc2, Ninj1, Mrps5, Ptcd3, Midn, Sclt1, Tmem126b, Ercc6l, Cab39, Tmem35b, Pdzd11, Efr3a, Cdk16, Vcpkmt, Ndufaf4, Pwwp2a, Aasdhppt, Ndufs4, Ralgapa2, Rfxap, Deptor, Lrpap1, Crebzf, Bcap31,
Abcb7, Polr2l, Ube2q2, Haspin, Yju2b, Vps11, Zfp219, Rab3ip, Rbm12b2, Sf3a1, Mad2l1, Diablo, Tdp2, Prc1, Tmem18, Lrp6, H2bc22, Wdr75, Hycc2, Paf1, BC026590, Pdcd2l, Ube2s, Mis18bp1, Ncbp3,
Iqgap3, Tsen54, Wdr74, Taf8, Pitpna, Rps19bp1, Eif3k, Mtcp1, Abl2, Exosc7, Ccdc112, Cryl1, Ttc3, Nck1, Stag1, Zfp830, Ube2l3, Polr2f, Psip1, Mtfr2, Pola1, Poldip2, Nop53, Uba2, Slbp,
Fam76b, Nenf, Sqle, Apc, Arcn1, Rabep1, Adam10, Micu1, Tmem64, Zfp869, Lmo7, Flrt3, Abhd17a, Eloa, Usp10, Rpl22l1, Gas1, Tbcb, Ankrd37, Shisa5, Zc3h11a, Prrg3, Tspan31, Copb2, Hspa8,
Tnfrsf12a, Pisd, Med4, BC031181, Vcp, Hhex, Mapk1ip1l, Pkd2l2, Samd10, Sbds, Rpl30, Creg1, Pgap2, Cbr4, Agap1, A930018P22Rik, Thoc5, Marchf2, Uxs1, Crlf3, Slc9b1, Timm9, Ptms, Surf2, Pstk,
Gm4925, Aim2, Dna2, Triobp, Cdkal1, Atraid, Ext1, Phf6, Ep400, Gcfc2, Dusp11, Pik3r4, Prelid2, Fkbp7, Gm5577, Kdf1, Sh3bgrl2, C1d, Tmem230, Mtg1, Kifc1, Mpp1, Dgkq, Rnf224, Dnajc19,
Plekho2, Psme3, Zfp229, Ssr3, Ecd, Ube3c, Rgcc, Csrnp1, Pms1, Depdc5, Mbip, Pdha1, Atp1b1, Glt1d1, Esco1, Smad7, Ndufa12, Snrnp70, Tfap2c, Snhg1, Fmn2, Tmod3, Pnrc2, Heatr3, Zfp60,
Dnajc27, Dhx30, Iqce, Ids, Bcl2l11, Psma5, Rogdi, Elovl6, Trmt44, Pnpla3, Prkdc, Spdl1, Zfp93, Id3, Pmepa1, Selenot, Bclaf1, Snw1, Uaca, Bola1, Acat2, Nkx3-1, Poln, Dcbld2, Ier5,
Slc6a8, Mrps26, 5730455P16Rik, Ambra1, Hadhb, Rabggtb, Lsm3, Kdm4d, Zfp655, Ube2v2, Slc25a13, Sumo1, Fahd1, Brip1, Ndfip1, Slx1b, Tubb6, Zfp292, Slc29a3, Tmem86a, Mtln, Pmpca, Fos, Cdc20, Ano6,
Tent5c, Recql, 6230400D17Rik, Rac1, Ireb2, Bltp2, Exosc6, Spty2d1, Plet1, Ccnb2, Clybl, Rgs16, Tmed10, Gga2, Kif15, Bub1, Hyls1, Utp6, Tmt1a, Tanc1, Tusc3, C2cd4b, Gm9776, Gtf2h3, Evl,
Stk4, Usp24, Fam220a, Cnbd2, Stk40, Atp7a, Rnaseh2c, Actr1b, Grpel2, Dusp9, Pcgf6, Taf4b, Zfp1004, Mettl14, Mfap1b, Fus, Snurf, Anapc4, Atp10d, Ubr2, Rnf8, Olig1, Plekha3, Rpa3, Trappc2b,
Gclc, Pcgf3, Dhx37, Atp1a1, Ndufa5, Slc16a1, Rpl32, Zfp747, Cpox, Erf, Rnf2, Ube2z, Ccna2, Hemk1, Dhx9, 1700003G18Rik, Hapln4, Slc17a5, Gca, Carnmt1, Ccnh, H2ac20, Mgst3, Tmem116, Tra2a,
Hnrnpk, Kiz, Psmb5, Zfp941, Rasa2, Prodh, Ripk4, Ttc32, Dnaja2, Sptlc1, Trafd1, Cul4b, Brf1, Ogdhl, Dym, Dera, Gemin7, Tmem131, Tmem242, Mmp17, Epb41l4aos, 5031439G07Rik, Aars2, Rnf17, Mrpl42,
2410004B18Rik, Cand1, Ralgapa1, Trim11, Wapl, Taf2, Dgat2, Ftl1, Stau1, Gripap1, H2ac18, Phc3, Kcnq1ot1, Gpatch8, Tnfrsf22, Rubcn, Tc2n, Nudt4, Bpgm, Sntb2, Cdan1, Srf, Cmtm6, Zfp799, Zup1,
Fnbp1l, Hbegf, Rps17, Kdelr1, 4930453N24Rik, Rps13, Man1c1, Hirip3, Asrgl1, Cdk5rap1, Eif2ak3, Cd164, Vps16, Pcnx1, Psmd11, Cemip2, Bid, Tube1, Rps4l, Snapc1, Prorp, Mtfmt, Notch3, E2f8, 2510039O18Rik,
Vps33a, Pxt1, Sh3bgrl3, Fxr1, Asns, Gfm1, Rlim, Cpsf4l, Cenpf, Psma7, Usp16, Prdx6, Rps5, Xpo1, Erg28, Eps15l1, Hexim1, Asnsd1, Rab10, Pfn1, Rab18, Wdr55, Rpl35a, Rad52, Pcif1,
Hint3, Supt5, Cnksr3, Grk3, Zfp346, Nutf2-ps1, Gprasp1, Eral1, Smim8, Mplkip, Nup155, Parp2, Arhgap28, Rad9a, Tcp1, Babam2, Kank3, Fcf1, Prmt2, Abhd13, Gusb, Usp21, Parp1, Otud3, Coq2,
Fggy, Hint1, Faf2, Unc119, Cdc23, Rab11fip1, Cirbp, Dppa5a, Snhg7, Ryr1, Prpf39, Prrt3, Carhsp1, Rps6kb1, Strip1, Peg3, Mef2b, Mmp11, Akap10, C330018D20Rik, Ascc2, Pde7a, Hic2, Depdc7, Ighmbp2,
Hes6, F8a, Lsm2, Rps27rt, Saal1, Clic4, Eef1a1, Gucy1a2, Zfp266, Stmn2, Col22a1, Tex19.1, Ormdl2, Tefm, Arih2, Ganab, Fbxo31, Fbl, Pou2f1, Hilpda, Mcm6, Clp1, Hfm1, Cep55, Trmt5,
Nckap5l, Snapin, Akap5, Rnf187, Zfp747l1, Ociad1, Tmem231, Srsf2, Rnf169, Fbxl20, Pex13, Tmem69, Pttg1ip, Eme2, Pm20d1, Afg2b, Ncapg2, Uqcr10, Hk2, Ifi30, Zfp839, Unc45a, Hmgcl, Nprl3, Sox4,
Ankfy1, Dmc1, Trdmt1, Adgrv1, Tiparp, Adissp, Actn4, Gpatch4, Foxred1, Edem1, Pitpnc1, Appbp2, A330035P11Rik, Fmnl2, Ndufa8, Fam117b, Sdhc, Rc3h1, Zfp612, Polr1g, Pgrmc1, Impact, Slc12a2, Skil, Aprt,
Cbarp, Rad23a, 2610035D17Rik, Isyna1, Id1, H6pd, Dcun1d5, Ppp1ca, Rcc1l, Nup43, Far1, Eeig1, Slc22a7, F11r, Snhg5, Ppwd1, Zfp36l1, Sh2b3, Pabpc1, Med19, Tmem161a, Twsg1, Ddx46, Pgls, Arc,
Qtrt2, Aldh6a1, Actr6, Copz1, Tmem168, Ggnbp1, Ccdc93, Exoc4, Rps28, Ubqln1, Rpl13a, Zfp1005, Katnal2, Crot, Arhgap11a, Inca1, Ercc4, Srebf2, Haghl, Ulk2, 5430416N02Rik, Tle4, Inppl1, Ndufb6

Set: POLR2A ES-Bruce4 mm9
